# PMC7892974-Table 9.XLSX-up F-AF Vs L-AF-Unnamed 1

Organism: Homo sapiens
Source: Enrichr library Rummagene signatures
Set type: gene sets mined from supplementary tables of open-access papers
Resource: https://rummagene.com/

Labelled up (307):
FADS2, SERHL, NUAK1, MAD1L1, ANAPC7, DOCK4, IL7R, HDAC7, CECR2, FAM43A, FGF14, SMAD7, SHE, NEBL, RBPMS, SLC16A1, FAM89A, RALB, HECW2, GREM1, ITGB5, EEIG2, STXBP4, ATXN7L3, POGZ,
KCNK4, NPS, GRIN2A, BAZ1B, ASXL1, EML4, CDADC1, SOX18, COL4A2, SLC1A6, SAMHD1, ITIH5, PREX2, CRIP2, NFASC, ADGRL3, GREM2, PPP2R3B, TMEM47, EPHA5, RASSF3, ALG5, RANGAP1, SLC18B1, ZC3H18,
SLC35B2, CERS4, KXD1, SLC29A1, RNF152, ACSL1, ARL4C, FUT9, WEE1, MYO1C, CARF, ARHGAP8, ORC4, ALDH5A1, SNX5, RBM20, RASSF8, NSRP1, SNTB1, STON2, SNTA1, PRELP, SFR1, SLC25A3, POMT2,
GFRA2, ERO1A, HIPK2, BUB3, B3GNT2, AKT3, SMOC1, PTP4A3, SULF1, DLG2, TRIT1, YARS1, NDUFS3, STYK1, CAST, LRP4, SRPRA, TCEA2, KCNC2, MRS2, MAD2L1BP, ATP2A2, PEF1, SF3A2, SBDS,
EIF2B1, GSE1, ATAD2B, EGR1, ZBTB10, KCNQ2, SMARCB1, BSG, STT3A, MYO9A, CFP, ABRAXAS2, RPS11, MMRN2, EML5, MAFK, DBNDD2, SH3BP4, HIP1, CAV2, NAP1L1, TSLIG1, RPGR, WDR76, KCNB1,
ATP8A1, RHOB, FEM1B, PSTK, PRDX6, SMPDL3A, SNX19, LCAT, MVK, GALNT10, FASN, ADK, DENND2B, HMGCL, DNAAF10, SPRY3, CHMP2A, GOT2, LRP3, HRH1, PSMA1, CNTFR, LRRC8A, ORAI1, CCSAP,
RSPRY1, MMP11, CPEB2, LIPA, DGKB, TAF7, ANXA1, CCND1, NUP188, HUS1, KAZN, NOTCH2, STAT6, CD4, PALM2AKAP2, ATF2, PTPRB, CHST3, ANKZF1, UCHL5, GTF3C4, MTG2, HSD17B10, PXYLP1, BMPER,
DTNA, PDRG1, CMIP, NPR3, LETM2, MSMO1, KCTD14, PIK3C2B, SLC16A9, EXOC5, ALDH1A2, ST8SIA1, RAB3IP, CCDC14, CDS2, PDP2, SMIM19, MAX, PREX1, CDC42BPA, ACKR4, MGAM, PTPN12, B3GNT5, SERINC1,
GIMAP5, RFTN1, WBP1, SMCR8, PIP5K1A, DPYSL2, ETS1, BAG3, NRK, ADGRB1, TBX18, MAPK8IP3, STK26, TRAPPC9, ANK3, MRPL18, PNPLA3, LEO1, ANO5, GGA1, PHC1, FUBP3, UPRT, CRPPA, PSAT1,
FASTKD1, NDST1, PTGR1, CSRNP1, CDH13, TNS1, RAB11FIP3, LAMTOR1, RNF144A, CTTNBP2, ASB9, LIN7C, MCUR1, SERHL2, FNBP4, ARHGEF11, AP2M1, ILF2, UBXN6, PXDN, CEP63, UBE2G1, KLF6, GJA4, STEAP2,
YDJC, IL1RAPL2, ALYREF, CCDC50, EPB41L1, LPL, PDE9A, SEMA6D, ANTXRL, ELK4, SLC27A1, CDCA7, HSPB8, MYO1E, MFAP2, RABGAP1, PLEKHH3, RXFP1, TEX2, CIDEA, KCNQ1, BBS2, CCL26, HOPX, SDC3,
RAB10, SLC23A2, PDE8B, POLR3F, KLHL20, EXOC7, SLC30A4, LRWD1, USP6NL, ARL6IP5, NUAK2, KLHL22, ZNF710, DLG5, CHFR, LRRC41, SCYL2, GPC4, BTRC, XPR1, PHACTR4, CNIH3, SPATA7, HACD1, PRDM6,
SNAP91, PRCP, DNASE1L3, GRIK1, SGTB, INTS4, PDIA3

Study: PMC7892974
